Gene list: Cd8 T Cell Memory (id:105)
Species: Homo sapiens
Database: Enrichr library HuBMAP ASCT plus B augmented w RNAseq Coexpression
Set type: marker genes of a cell type
Resource: https://hubmapconsortium.github.io/ccf-asct-reporter/

Genes (104):
- CXCR6 (C-X-C motif chemokine receptor 6)
- CD8A (CD8 subunit alpha)
- TRBV5-1 (T cell receptor beta variable 5-1)
- SIRPG (signal regulatory protein gamma)
- KLRK1 (killer cell lectin like receptor K1)
- ZNF831 (zinc finger protein 831)
- CD3E (CD3 epsilon subunit of T-cell receptor complex)
- SCML4 (Scm polycomb group protein like 4)
- ZBP1 (Z-DNA binding protein 1)
- CD247 (CD247 molecule)
- TRBC1 (T cell receptor beta constant 1)
- CXCR3 (C-X-C motif chemokine receptor 3)
- FCRL6 (Fc receptor like 6)
- BIN2 (bridging integrator 2)
- GBP4 (guanylate binding protein 4)
- TRAF3IP3 (TRAF3 interacting protein 3)
- P2RY10 (P2Y receptor family member 10)
- GZMK (granzyme K)
- KLRC1 (killer cell lectin like receptor C1)
- PYHIN1 (pyrin and HIN domain family member 1)
- GNLY (granulysin)
- GBP5 (guanylate binding protein 5)
- GPR171 (G protein-coupled receptor 171)
- GIMAP6 (GTPase, IMAP family member 6)
- GIMAP7 (GTPase, IMAP family member 7)
- TRAT1 (T cell receptor associated transmembrane adaptor 1)
- LCK (LCK proto-oncogene, Src family tyrosine kinase)
- ITGA1 (integrin subunit alpha 1)
- CD52 (CD52 molecule)
- IRF1 (interferon regulatory factor 1)
- CTSW (cathepsin W)
- IL18RAP (interleukin 18 receptor accessory protein)
- XCL2 (X-C motif chemokine ligand 2)
- CTSS (cathepsin S)
- CD28 (CD28 molecule)
- NKG7 (natural killer cell granule protein 7)
- CD40LG (CD40 ligand)
- PDZD8 (PDZ domain containing 8)
- VNN2 (vanin 2)
- GZMH (granzyme H)
- GPR65 (G protein-coupled receptor 65)
- SLAMF1 (signaling lymphocytic activation molecule family member 1)
- CD48 (CD48 molecule)
- GPR174 (G protein-coupled receptor 174)
- PTGDR (prostaglandin D2 receptor)
- SH2D1A (SH2 domain containing 1A)
- TRGC2 (T cell receptor gamma constant 2)
- TRAV12-2 (T cell receptor alpha variable 12-2)
- CTLA4 (cytotoxic T-lymphocyte associated protein 4)
- SELL (selectin L)
- TRBV29-1 (T cell receptor beta variable 29-1)
- FASLG (Fas ligand)
- CD96 (CD96 molecule)
- CD6 (CD6 molecule)
- TRBC2 (T cell receptor beta constant 2)
- GRAP2 (GRB2 related adaptor protein 2)
- CD8B (CD8 subunit beta)
- TNFSF8 (TNF superfamily member 8)
- IL2RB (interleukin 2 receptor subunit beta)
- PTPRC (protein tyrosine phosphatase receptor type C)
- CD5 (CD5 molecule)
- TRAC (T cell receptor alpha constant)
- TRGV10 (T cell receptor gamma variable 10 (non-functional))
- ITK (IL2 inducible T cell kinase)
- GPR183 (G protein-coupled receptor 183)
- CD2 (CD2 molecule)
- KLRB1 (killer cell lectin like receptor B1)
- GIMAP1 (GTPase, IMAP family member 1)
- ITGAL (integrin subunit alpha L)
- ZAP70 (zeta chain of T cell receptor associated protein kinase 70)
- GZMA (granzyme A)
- TRDC (T cell receptor delta constant)
- GIMAP8 (GTPase, IMAP family member 8)
- ICOS (inducible T cell costimulator)
- PRF1 (perforin 1)
- CD3G (CD3 gamma subunit of T-cell receptor complex)
- CD3D (CD3 delta subunit of T-cell receptor complex)
- CRIP1 (cysteine rich protein 1)
- GIMAP5 (GTPase, IMAP family member 5)
- BTN3A1 (butyrophilin subfamily 3 member A1)
- CYTIP (cytohesin 1 interacting protein)
- CCL5 (C-C motif chemokine ligand 5)
- CYTH4 (cytohesin 4)
- KLRC4-KLRK1 (KLRC4-KLRK1 readthrough)
- EVI2B (ecotropic viral integration site 2B)
- JAML (junction adhesion molecule like)
- SKAP1 (src kinase associated phosphoprotein 1)
- TAGAP (T cell activation RhoGTPase activating protein)
- UBASH3A (ubiquitin associated and SH3 domain containing A)
- CST7 (cystatin F)
- TIGIT (T cell immunoreceptor with Ig and ITIM domains)
- SASH3 (SAM and SH3 domain containing 3)
- GVINP1 (GTPase, very large interferon inducible pseudogene 1)
- TRAV13-1 (T cell receptor alpha variable 13-1)
- GIMAP4 (GTPase, IMAP family member 4)
- TRBV19 (T cell receptor beta variable 19)
- IL2RG (interleukin 2 receptor subunit gamma)
- TBX21 (T-box transcription factor 21)
- AOAH (acyloxyacyl hydrolase)
- THEMIS (thymocyte selection associated)
- GZMB (granzyme B)
- CCR5 (C-C motif chemokine receptor 5)
- IFNG (interferon gamma)
- SLAMF6 (SLAM family member 6)
